Organism: Macaca mulatta
Source: Gene Ontology annotations
Aspect: biological process
Evidence codes: IEA electronic annotation; ISS sequence or structural similarity

Genes annotated directly (2):
- HTT (huntingtin): involved in, IEA
- ADRB2 (adrenoceptor beta 2): involved in, IEA; ISS

GO term: positive regulation of lipophagy
Any process that activates or increases the frequency, rate or extent of lipophagy.
Identifier: GO:1904504
Synonyms: up regulation of lipophagy; up-regulation of lipophagy; upregulation of lipophagy
Parent terms: is a positive regulation of macroautophagy; is a regulation of lipophagy
Regulates: positively regulates lipophagy
